increased compensatory feeding amount
Mus musculus, Mouse Genome Informatics, Mammalian Phenotype annotations of single-gene genotypes

increased amount of food consumed after a period of fasting

Identifier: MP:0011958
Parent terms: is a increased food intake; is a abnormal compensatory feeding amount

Genes whose perturbation gives this phenotype (4):
- Gucy2c (guanylate cyclase 2c): Gucy2c<tm1Gar>/Gucy2c<tm1Gar> PMID:21865642
- Mrap2 (melanocortin 2 receptor accessory protein 2): Mrap2<tm1.1Maj>/Mrap2<tm1.1Maj> PMID:23869016
- P2rx7 (purinergic receptor P2X, ligand-gated ion channel, 7): P2rx7<tm1Lex>/P2rx7<tm1Lex> PMID:18996151
- Prlh (prolactin releasing hormone): Prlh<tm1Taon>/Prlh<tm1Taon> PMID:19033670
